Organism: Rattus norvegicus
Source: miEAA, miRBase Seed family mature

microRNAs (5):
- rno-miR-449a-5p
- rno-miR-449c-5p
- rno-miR-34b-5p
- rno-miR-34c-5p
- rno-miR-34a-5p

microRNA set: GGCAGUG
